Curated gene-disease associations, Comparative Toxicogenomics Database
Organism: Homo sapiens
Each line gives the genes, then the name.

SERPINC1 (PMID 6435583) -> Antithrombin III Deficiency
FGFR2 (PMID 9605588); POR (PMID 14758361, 15220035, 16906539, 27496950) -> Antley-Bixler Syndrome Phenotype
AGT (PMID 8527259); ALB (PMID 6734075); PLAU (PMID 8225663) -> Anuria
IFNB1 (PMID 12170190, 12397731) -> Anus Neoplasms
PCSK5 (PMID 18519639) -> Anus, Imperforate
DRD4 (PMID 20731709) -> Anxiety, Separation
ACTA2 (OMIM 611788) -> Aortic Aneurysm, Familial Thoracic 6
POMC (PMID 1965992) -> Aortic Stenosis, Subvalvular
ELN (PMID 20007321, 8096434) -> Aortic Stenosis, Supravalvular
MYH11 (OMIM 132900) -> Aortic aneurysm, familial thoracic 4
FOXE3 (OMIM 610256) -> Aphakia, congenital primary
L1CAM (PMID 7920660); PLAT (PMID 12690208) -> Aphasia
FGF10 (OMIM 180920) -> Aplasia of Lacrimal and Salivary Glands
APOC3 (OMIM 614028) -> Apolipoprotein C-III Deficiency
IFNG (PMID 16367942); IL10 (PMID 16367942) -> Appendicitis
BCL11A (PMID 27120335); FOXP2 (PMID 17033973, 27120335) -> Apraxias
FBN1 (PMID 22772368); FZD4 (PMID 17103440) -> Arachnodactyly
TFRC (PMID 17287727) -> Arenaviridae Infections
GATM (OMIM 612718) -> Arginine-Glycine Amidinotransferase Deficiency
ASL (PMID 3106853) -> Argininosuccinic Aciduria
SMCHD1 (PMID 28067909, 28067911) -> Arhinia, choanal atresia, and microphthalmia
FAM50A (OMIM 300261) -> Armfield X-Linked Mental Retardation Syndrome
ERF (PMID 23354439) -> Arnold-Chiari Malformation
CYP19A1 (PMID 10566648, 8265607, 9177373) -> Aromatase deficiency
DDC (OMIM 608643) -> Aromatic amino acid decarboxylase deficiency
TGFB3 (OMIM 107970) -> Arrhythmogenic Right Ventricular Dysplasia, Familial, 1
DSG2 (OMIM 610193) -> Arrhythmogenic Right Ventricular Dysplasia, Familial, 10
DSC2 (OMIM 610476) -> Arrhythmogenic Right Ventricular Dysplasia, Familial, 11
JUP (OMIM 611528) -> Arrhythmogenic Right Ventricular Dysplasia, Familial, 12
TMEM43 (OMIM 604400) -> Arrhythmogenic Right Ventricular Dysplasia, Familial, 5
DSP (OMIM 607450) -> Arrhythmogenic Right Ventricular Dysplasia, Familial, 8
PKP2 (OMIM 609040) -> Arrhythmogenic Right Ventricular Dysplasia, Familial, 9
YY1AP1 (OMIM 602531) -> Arterial Occlusive Disease, Progressive, with Hypertension, Heart Defects, Bone Fragility, and Brachysyndactyly
PLAT (PMID 15557913); PLAU (PMID 15557913, 1713745, 9181759, 9731615); ZC3H12A (PMID 22196138) -> Arterial Occlusive Diseases
SLC2A10 (OMIM 208050) -> Arterial Tortuosity Syndrome
ABCC6 (PMID 25758222); ABCC6A (PMID 25758222); ENPP1 (OMIM 208000) -> Arterial calcification of infancy
RASA1 (PMID 14639529) -> Arteriovenous Malformations
CYP1A1 (PMID 19022366); PON1 (PMID 19022366); PROC (PMID 17139375) -> Arteritis
CSF3 (PMID 7543699); MVK (PMID 10369261) -> Arthralgia
POMC (PMID 8035395) -> Arthritis, Gouty
